Alouatta palliata: curated Gene Ontology annotations
Source: UniProt-GOA
Evidence codes: ISS sequence or structural similarity

mitochondrial inner membrane (cellular component, GO:0005743)
- MT-CO2 (Cytochrome c oxidase subunit 2): located in, ISS

plasma membrane (cellular component, GO:0005886)
- MC1R (Melanocyte-stimulating hormone receptor): located in, ISS

respiratory chain complex IV (cellular component, GO:0045277)
- MT-CO2: part of, ISS

cytochrome-c oxidase activity (molecular function, GO:0004129)
- MT-CO2: enables, ISS; contributes to, ISS
